Organism: Homo sapiens
Source: Enrichr library Jensen TISSUES
Set type: genes or proteins expressed in a tissue or cell type
Resource: http://tissues.jensenlab.org/

Genes (21):
ITPK1, RNASE8, MED28, ELP3, CHMP2A, DNAJC21, HCG4, TUT1, GNPNAT1, FPGT-TNNI3K, PCNA, MT-TD, GLUL, ACTL7B, TOB1, FGL1, NR2F6, PRADC1, TPSAB1, ZFYVE21, DEFB1

Gene list: Spikelet
